Organism: Saccharomyces cerevisiae S288C
Source: Saccharomyces Genome Database phenotype annotations

Genes whose perturbation gives this phenotype (2):
- MBF1 (multiprotein-bridging factor 1): null, classical genetics, decreased eIF2α (Sui2p) phosphorylation in the null mutant upon 3-AT treatment, a Gcn2-activating st PMID:39566505
- YIH1 (Yih1p): overexpression, classical genetics, significant reduction in the levels of phosphorylated eIF2a (Sui2p) in cells treated with 3-AT, a co PMID:40862493

Phenotype: protein/peptide modification: decreased (amitrole)
Parent terms: is a protein/peptide modification: decreased
